Organism: Homo sapiens
Source: Harmonizome dataset GEO Signatures of Differentially Expressed Genes for Diseases
Set type: disease perturbation
Association: gene-disease associations by differential expression of gene following disease perturbation
Measurement: gene expression by microarray

Increased expression (300):
EEF1A1 HLA-A B2M IRF9 S100A6 HLA-C SP100 TUBA1C ESYT1 C11ORF48 IRAK1 HLA-B UQCRFS1 MICA RPS18 FTL ANXA2 TMEM140 TMSB10 RPL41 IPO4 TIMP1 DELE1 PLCE1 POLR2L
CST3 GADD45A PARP12 AKR1B1 RPS19 NANS CDKN1A MRPL39 PUS3 NRXN2 PSME2 CES2 MLLT11 CD24 S100A1 SEMA4D FASN C4A S100A4 NMI ADAR EFNA5 DNPEP PRUNE2 STX4
GBP2 USP4 SNX7 TMOD1 HLA-F ODC1 C2orf68 TRPM3 C1S MAST4 SLC6A7 RRAGC UCHL1 CAVIN3 VIM NXPE3 USP22 TP53BP1 DRAM1 ITGA3 HLA-E RPS17 MAST3 APOC1 GLI3
INSR KIAA0513 LYRM4 PARP3 ADA2 SLC66A2 PLEKHO2 MAP1S CD63 ARL3 ACP2 MYL5 CRABP2 CD74 CFL1 MT2A SAA2 PSMB9 DAAM2 TNC C3 BLVRA STBD1 SRPRB IL38
AAGAB PFKM IRF7 PLAAT4 BTN3A3 HLA-DRB5 PSME1 DYNC1H1 CDC42EP3 DYNLT1 SLC46A3 RPL3 RBFA MRPL40 PABPC4 NES INF2 TRPM2 ACTC1 ARHGEF1 RAB5IF TAP1 CD163 APOL2 HTR7
CYB5R3 TCOF1 LAT2 MIER2 RBCK1 IFFO1 BIRC3 CD209 TUBG2 ERV3-2 LMO2 RAB31 TOR4A NSUN3 MCTS1 NCAPG IFIT3 ANXA2P2 SLC6A3 C2 B3GALT4 BID TNFAIP3 MYBPH NUSAP1
ATP6V1E1 NDUFB2 ARPC2 UBE2L6 GLRX PSMB8 TNNT2 ADAP2 SF3B2 FKBP11 ADA CDCA4 APOL3 TIMM8B SLC25A14 CHST6 GALNS NEK3 RTP4 TMEM214 GPRC5C ISG15 VPREB3 CHRNA1 P2RY6
OR1D4 HCP5 TOMM40 ARHGDIG AKR1A1 TNFRSF1B EGF STOML1 GUSB CAPN5 KCNK10 SPOCK1 HRC UIMC1 SERTAD4 RND3 USP13 IRF1 ADAMTS1 NAIP PSMD8 HYPK MYO18A VAC14 TRAF3IP3
GPN2 HAUS7 FA2H A4GNT COPG2IT1 SHOX2 CPVL SERPINF1 RELB ZC3HAV1 RPL31 RIN1 ANKRD17 CCL2 ENOX1 PMM1 DLG5 ATXN7L1 GSTK1 MDC1 IFI6 PRR13 PIM2 PLAAT3 ICAM1
RPL36A RCN1 TUBA1B GSTO1 METTL4 IL32 EGR3 MYH8 SARNP PFKP OSGEP HLA-DRB1 TLK1 COL7A1 NRCAM IFI35 SP140 KANK2 RUNX1-IT1 TIMM17A DYNC1I1 HLA-DPB1 MYH3 PIK3R4 RGS6
TTC12 LDHA RPS27L RNASEH1 PCSK7 HSPB8 CD99 PLAAT2 TMEM11 DNMBP DOCK2 ANXA11 IL10RA PPA1 YPEL1 SPTAN1 ZNF460 LGALS3BP SHFL DCAF1 NSMCE4A WASHC3 CLDN11 TRIM38 GTF2E2
GH1 TRADD ASMTL DPH2 NME4 RGS19 SCN3B NR2E3 SCO2 STRN4 FNDC4 CHRNA5 FBXO31 ZG16 NR0B2 TRIM68 LAD1 LOC730101 VPS37A NUP93 PCGF3 ABHD11 CLTB LYZL6 TLR3

Decreased expression (300):
RPS10, CELSR2, DCUN1D2, EEF1B2, VDAC3, RPL13, EEF2, RPS9, ENDOG, NDUFS7, MGST3, UBB, UQCRH, HPN, SIX2, ATP5PO, RPL22, BAG6, RPS28, RPL30, PGAP4, COQ6, UCKL1, SLC25A3, DCPS,
COX6A2, ECI1, ZNF473, HSPA8, BANF1, FDPS, TEC, CARM1, TMEM120B, FAM50B, ABTB2, COQ7, RPL4, NDUFS8, CACNG1, DIP2C, PXMP2, KCNMA1, THAP11, CNKSR1, ZNF133, TLN2, ATF4, STOML2, SLC25A4,
RTN4, PANK4, SLC41A3, S100A14, ZMAT4, POP7, FGL1, RPL9, MPST, OSGIN2, MRPL11, FXN, HSPB1, DR1, SSNA1, HADH, SATB1, TNNI1, POMZP3, LGI2, AURKAIP1, HIGD2A, MRPL48, PPP6R2, TARBP1,
ACTN2, NUBP2, TM6SF1, MYNN, ABHD14A, TFCP2L1, UBA52, MUC5B, ANXA3, GRB10, MAP3K3, FLAD1, KDM6A, NHP2, ADIPOR2, ARSL, MED16, PTPRM, ASMTL-AS1, GJB5, ZNF280B, PKIA, CD300C, PEX13, AHSA1,
CAMK2G, PPIL6, BAG1, PHB2, THRB, RPS5, MNAT1, NOSIP, RSPH4A, HABP2, TWNK, PMF1, MZT2B, CYP2A6, MN1, COX6B1, RPS6, B4GALT1, RASL12, RCC1, MUC16, IDH3B, ZNF143, IDE, C8ORF60,
COX7BP1, KLHL32, MGMT, WDR73, CAPN3, RPL10, GOLIM4, GRPEL1, ZFYVE9, JUN, KIF13A, TMEM108, PHF10, SMARCD3, SH3BGR, ZBTB39, EEF1D, ALDH2, SENP5, WDR76, NIF3L1, FLRT3, POLQ, POLR3K, LIFR,
CNNM4, NDUFS3, PKNOX2, SIVA1, NDUFV1, NCAPH2, ARL2BP, R3HCC1, EIF3I, ZRSR2, PARP1, PFDN5, ITPK1, TRIP10, DHPS, ROCK2, SLC11A2, FIS1, SEM1, PPP6C, CHMP6, COLQ, SLC25A23, STUB1, TNNC1,
SNX3, POLG, RAX, RAB11FIP5, FBXO46, TBC1D8, PEF1, CRADD, CPSF4, RPAP1, ISOC2, SPTBN5, PHF3, SIRT2, NPY, NDUFA10, PPA2, KLK14, MED27, LINC00312, SLC28A2, JRK, KDM4C, CHST4, KIR2DS3,
CLASP1, TUT4, EIF2B2, CDK5RAP1, HSP90AA1, MAOB, CENPQ, CREM, GSTP1, ZFHX2, MDH2, RHPN1-AS1, GIN1, EIF1, MAPK8, HSPBP1, SLC14A2, SOX1, EPM2A, LUC7L, CASZ1, AKAP8, TEX30, RUSC2, HHLA1,
HMBS, ADCK2, ZNF510, FH, RPL8, HBBP1, MPRIP, ZFAND5, RABEPK, DUSP9, CISD1, YBX1, TOR1AIP1, OR7E47P, ZNF239, RNF144A, RPL27A, AMBN, RPS11, AP5S1, PLCL2, ACYP1, CAVIN2, OPN5, WDR47,
TXNL4A, ASF1A, INHA, FAAH, NR4A1, HDAC6, P4HA1, PLN, GSTM2, C1QL1, DDT, BTNL3, CISH, DNAJA2, NCOR1, DMD, GYPC, CSRP3, YJU2B, KREMEN2, CBL, UTP20, PLPBP, ADGRD2, PRLR,
SERPINC1, DRD5, ALPK3, NRXN3, NDUFB11, ACADL, DBP, NEB, H1-0, CUEDC2, DCXR, TAGLN3, ANKRD26, RRAGB, FGF16, LARGE1, WWC1, IDH3A, BECN1, PPP1R3C, UBE3A, PCDHB3, MRPL33, RAD54L, PAFAH1B2

Gene list: Inclusion Body Myositides_Muscle tissue_GSE3112
Study: GSE3112
Link: http://www.ncbi.nlm.nih.gov/geo/query/acc.cgi?acc=GSE3112
